# DNA recombination

Organism: Candida tropicalis MYA-3404
Source: Gene Ontology annotations
Aspect: biological process
Evidence codes: IEA electronic annotation

Any process in which a new genotype is formed by reassortment of genes resulting in gene combinations different from those that were present in the parents. In eukaryotes genetic recombination can occur by chromosome assortment, intrachromosomal recombination, or nonreciprocal interchromosomal recombination. Interchromosomal recombination occurs by crossing over. In bacteria it may occur by genetic transformation, conjugation, transduction, or F-duction.

Genes annotated directly: acts upstream of or within, IEA (12):
CTRG_01943, CTRG_02631, CTRG_02789, CTRG_04789, LIG4, RAD52, RAD59, SGS1, SMC1, SMC2, SMC4, SPO11

Further genes annotated to more specific terms (6):
RAD51, MGM101, SIR2, MMS21, DLH1, CTRG_04689

Identifier: GO:0006310
Parent terms: is a DNA metabolic process
Child terms with annotated genes: recombinational repair (3); mitotic recombination (1); homologous recombination (3); recombination within rDNA repeats (1); mitochondrion DNA recombination (1)
